Organism: Homo sapiens
Source: ChEA3 tissue library, pancreas
Content: genes co-expressed with the factor in samples of this tissue

Co-expressed genes (300):
RABEP2, MAP2K7, GGA1, IDUA, KMT2B, SPPL2B, CLASRP, PNKP, DOCK6, YJU2B, PICK1, KIFC2, HDAC10, INTS11, LLGL2, ZNF444, STAG3L3, DCAF15, CABIN1, APBA3, TRMT1, SH2B1, KMT5C, GAK, WASH6P,
RABL6, DGKQ, DUS1L, TBC1D17, CCDC57, ASPSCR1, ANKRD11, PCSK4, PACS2, SPDYE10, MRI1, RDH13, ZNF517, MZF1, BRF1, MIB2, PRR5, PHYKPL, CIAO3, MROH1, MTA1, TMC4, TMEM259, ZNF785, AP000347.2,
DHX34, RP11-274B21.3, ANKS3, GOLGA8A, SELENOO, SULT1A3, NEIL1, GLI4, CDC37, CCDC142, ZBTB7A, EGFL8, ABHD17A, STK11, REXO1, ABCC10, SNRNP70, WASH7P, ADCK5, ADAT3, TRABD, PPIL2, CROCC, ZNF276, HGS,
NOXA1, ANO9, LIME1, CNKSR1, ZNF692, SPATA20, ZMIZ2, UBALD1, ZNF205, FAAP100, DGAT1, GATD1, PIDD1, STAG3L2, MNT, PROSER3, ATP13A1, SLC27A1, NPEPL1, TCF25, DDX51, HSH2D, SIGIRR, CSNK1G2, GRAMD1A,
SIN3B, SPDYE3, LRSAM1, WASH2P, ENGASE, MIGA2, ZACN, EML3, MAN2C1, CAPN10, C1orf159, ZNF500, CHKB, ZFTRAF1, IRF3, BTBD2, BICRA, POLRMT, FASTK, CDK5RAP3, SLC26A6, STXBP2, HEXD, POLM, GOLGA8B,
ABCA7, UCKL1, SIRT7, LZTS2, TUBGCP6, FAM156B, TSEN54, D2HGDH, TEPSIN, MUM1, ARHGEF1, TAFAZZIN, STK25, SMARCA4, SLC8B1, DNASE1, FBXL6, GSDMD, ZBTB48, SLC25A29, ELMO3, FHIP2B, ZGPAT, ARFGAP1, SLC12A9,
TRIM11, CCDC9, TSNARE1, DENND6B, BRAT1, CRACR2B, MYL5, CEP131, SPDYE4, KRI1, WASH3P, CDK10, MAU2, ZNF513, VPS9D1, PRKD2, QTRT1, TRPV1, RNPC3, NEK8, SYMPK, NBEAL2, SPRN, EHMT1, RHOT2,
STAG3L1, AC093838.4, ACIN1, TYK2, ANAPC2, PPP1R12C, OGFR, RFX1, CDK11B, ANKRD13D, XAB2, ZNF707, MIER2, CROCCP3, FZR1, SF3A2, SGSM3, TRMT2A, GTF2IRD1, SH2D3A, AKAP17A, FCSK, HOOK2, TECPR1, ATG4B,
ZDHHC8, SYNE2, MST1P2, ECHDC2, SZT2, MIR1199, RAB40C, PTOV1, RP3-449O17.1, PRKRIP1, PI4KAP2, ZNF653, OPLAH, AGAP6, CICP14, MUTYH, ACBD4, RTKN, FAM193B, RFNG, DTX2P1, P2RY11, PHKG2, ARHGEF16, CACTIN,
PCED1A, ZNF316, TRPM4, VPS28, LRRC14, CDK18, PRR12, RECQL5, RHBDF2, LPIN3, ANGPTL8, CYBC1, AP000347.4, PLEKHH3, ATG16L2, ANKMY1, NSUN5P1, DNM2, DENND4B, EXD3, MBD3, E4F1, TCIRG1, ALDH16A1, SPSB3,
ARRDC1, ANKRD36B, STAP2, PLA2G6, CROCCP2, KAT2A, AHSA2P, AGAP5, AC145212.2, AP1G2, WASHC1, MED25, MTATP6P1, INO80E, PFKL, MED15, INO80B, FOSL1P1, VARS2, LPAR2, ACAP3, THBS3, C19orf25, CTDSP1, RGS12,
TMEM198B, PCSK7, NFATC2IP, POLR2J3, KDM4B, INPP5E, MAVS, KLHDC4, MXD4, RGL3, LCAT, CENPT, AGAP3, CXXC1, AL691477.1, STAT6, ATP6V0CP1, CYTH2, BCL3, FAM157A, FAAH, GOLGB1, NCKAP5L, SGSM2, SH3GL1P3

Transcription factor: CC2D1A (coiled-coil and C2 domain containing 1A)
